Organism: Homo sapiens
Source: Enrichr library HuBMAP ASCT plus B augmented w RNAseq Coexpression
Set type: marker genes of a cell type
Resource: https://hubmapconsortium.github.io/ccf-asct-reporter/

Genes (97):
- MUC3A (mucin 3A, cell surface associated)
- FER1L6 (fer-1 like family member 6)
- B3GNT6 (UDP-GlcNAc:betaGal beta-1,3-N-acetylglucosaminyltransferase 6)
- ATP2C2 (ATPase secretory pathway Ca2+ transporting 2)
- ALPI (alkaline phosphatase, intestinal)
- TMC4 (transmembrane channel like 4)
- AGR2 (anterior gradient 2, protein disulphide isomerase family member)
- ENTPD8 (ectonucleoside triphosphate diphosphohydrolase 8)
- MUC5B (mucin 5B, oligomeric mucus/gel-forming)
- PRR15 (proline rich 15)
- DEFA6 (defensin alpha 6)
- CAPN13 (calpain 13)
- CEACAM5 (CEA cell adhesion molecule 5)
- PPP1R14D (protein phosphatase 1 regulatory inhibitor subunit 14D)
- PLEKHS1 (pleckstrin homology domain containing S1)
- B3GNT3 (UDP-GlcNAc:betaGal beta-1,3-N-acetylglucosaminyltransferase 3)
- GGT6 (gamma-glutamyltransferase 6)
- DUOX2 (dual oxidase 2)
- MYO1A (myosin IA)
- FUT2 (fucosyltransferase 2 (H blood group))
- MUC13 (mucin 13, cell surface associated)
- CAPN9 (calpain 9)
- RETNLB (resistin like beta)
- POF1B (POF1B actin binding protein)
- SLC26A3 (solute carrier family 26 member 3)
- FUT3 (fucosyltransferase 3 (Lewis blood group))
- SLC5A1 (solute carrier family 5 member 1)
- TMC5 (transmembrane channel like 5)
- SLC44A4 (solute carrier family 44 member 4)
- AGR3 (anterior gradient 3, protein disulphide isomerase family member)
- APOBEC1 (apolipoprotein B mRNA editing enzyme catalytic subunit 1)
- FXYD3 (FXYD domain containing ion transport regulator 3)
- MOGAT2 (monoacylglycerol O-acyltransferase 2)
- TMIGD1 (transmembrane and immunoglobulin domain containing 1)
- DMBT1 (deleted in malignant brain tumors 1)
- CLCA1 (chloride channel accessory 1)
- MUC5AC (mucin 5AC, oligomeric mucus/gel-forming)
- ELF3 (E74 like ETS transcription factor 3)
- DUOXA2 (dual oxidase maturation factor 2)
- LRRC31 (leucine rich repeat containing 31)
- C9orf152 (chromosome 9 open reading frame 152)
- PHGR1 (proline, histidine and glycine rich 1)
- KRT20 (keratin 20)
- GCNT3 (glucosaminyl (N-acetyl) transferase 3, mucin type)
- TMPRSS4 (transmembrane serine protease 4)
- TMPRSS2 (transmembrane serine protease 2)
- USH1C (USH1 protein network component harmonin)
- ST6GALNAC1 (ST6 N-acetylgalactosaminide alpha-2,6-sialyltransferase 1)
- SMIM22 (small integral membrane protein 22)
- GUCA2A (guanylate cyclase activator 2A)
- LIPH (lipase H)
- RNF186 (ring finger protein 186)
- ISX (intestine specific homeobox)
- SLC13A2 (solute carrier family 13 member 2)
- CEACAM7 (CEA cell adhesion molecule 7)
- NXPE4 (neurexophilin and PC-esterase domain family member 4)
- MUC12 (mucin 12, cell surface associated)
- NXPE1 (neurexophilin and PC-esterase domain family member 1)
- MISP (mitotic spindle positioning)
- MUC4 (mucin 4, cell surface associated)
- GPX2 (glutathione peroxidase 2)
- SI (sucrase-isomaltase)
- TFF3 (trefoil factor 3)
- CLDN3 (claudin 3)
- TSPAN1 (tetraspanin 1)
- SPDEF (SAM pointed domain containing ETS transcription factor)
- MUC2 (mucin 2, oligomeric mucus/gel-forming)
- FUT6 (fucosyltransferase 6)
- CAPN8 (calpain 8)
- SPINK4 (serine peptidase inhibitor Kazal type 4)
- CEACAM6 (CEA cell adhesion molecule 6)
- CLCA4 (chloride channel accessory 4)
- ERN2 (endoplasmic reticulum to nucleus signaling 2)
- ADH1C (alcohol dehydrogenase 1C (class I), gamma polypeptide)
- MS4A8 (membrane spanning 4-domains A8)
- DEFA5 (defensin alpha 5)
- PIGR (polymeric immunoglobulin receptor)
- MUC17 (mucin 17, cell surface associated)
- GUCA2B (guanylate cyclase activator 2B)
- FAM3D (FAM3 metabolism regulating signaling molecule D)
- SACK1E (scaffolding CK1 anchoring protein E)
- MEP1A (meprin A subunit alpha)
- LGALS4 (galectin 4)
- TSPAN8 (tetraspanin 8)
- UCN3 (urocortin 3)
- PRR15L (proline rich 15 like)
- ATOH1 (atonal bHLH transcription factor 1)
- UGT1A10 (UDP glucuronosyltransferase family 1 member A10)
- SPACA4 (sperm acrosome associated 4)
- TRIM31 (tripartite motif containing 31)
- EPS8L3 (EPS8 signaling adaptor L3)
- CDX1 (caudal type homeobox 1)
- UGT1A8 (UDP glucuronosyltransferase family 1 member A8)
- CDH17 (cadherin 17)
- REG3A (regenerating family member 3 alpha)
- REG4 (regenerating family member 4)
- TFF1 (trefoil factor 1)

Gene set: Goblet (id:256)
